Organism: Rattus norvegicus
Source: Gene Ontology annotations
Aspect: biological process
Evidence codes: ISO sequence orthology

Genes annotated directly: acts upstream of or within, ISO (4):
Cacna1c Gja5 Kcnd3 Scn5a

Shown not to apply (1):
Gjd3

Further genes annotated to more specific terms (30):
- Kcnj5 (potassium inwardly-rectifying channel, subfamily J, member 5)
- Trpm4 (transient receptor potential cation channel, subfamily M, member 4)
- Jup (junction plakoglobin)
- Cacna1d (calcium voltage-gated channel subunit alpha1 D)
- Pkp2 (plakophilin 2)
- Scn1b (sodium voltage-gated channel beta subunit 1)
- Ctnna3 (catenin alpha 3)
- Scn3b (sodium voltage-gated channel beta subunit 3)
- Hcn4 (hyperpolarization activated cyclic nucleotide-gated potassium channel 4)
- Nup155 (nucleoporin 155)
- Scn4b (sodium voltage-gated channel beta subunit 4)
- Gjc1 (gap junction protein, gamma 1)
- Tbx5 (T-box transcription factor 5)
- Scn10a (sodium voltage-gated channel alpha subunit 10)
- Cacna2d1 (calcium voltage-gated channel auxiliary subunit alpha2delta 1)
- Gjd3 (gap junction protein, delta 3)
- Dsp (desmoplakin)
- Dsc2 (desmocollin 2)
- Kcnn2 (potassium calcium-activated channel subfamily N member 2)
- Cacna1g (calcium voltage-gated channel subunit alpha1 G)
- Ank2 (ankyrin 2)
- Cacnb2 (calcium voltage-gated channel auxiliary subunit beta 2)
- Kcnq1 (potassium voltage-gated channel subfamily Q member 1)
- Slc8a1 (solute carrier family 8 member A1)
- Kcna5 (potassium voltage-gated channel subfamily A member 5)
- Tnni3k (TNNI3 interacting kinase)
- Ryr2 (ryanodine receptor 2)
- Cxadr (CXADR cell adhesion molecule)
- Dsg2 (desmoglein 2)
- Kcne5 (potassium voltage-gated channel subfamily E regulatory subunit 5)

GO term: cell communication involved in cardiac conduction
Any process that mediates interactions between a cell and its surroundings that contributes to the process of cardiac conduction. Encompasses interactions such as signaling or attachment between one cell and another cell, between a cell and an extracellular matrix, or between a cell and any other aspect of its environment.
Identifier: GO:0086065
Parent terms: is a cell communication; part of cardiac conduction
Child terms with annotated genes: cell communication by electrical coupling involved in cardiac conduction (5); atrial cardiac muscle cell to AV node cell communication (12); AV node cell to bundle of His cell communication (11); Purkinje myocyte to ventricular cardiac muscle cell communication (4); bundle of His cell to Purkinje myocyte communication (14); SA node cell to atrial cardiac muscle cell communication (8)
